Curated Gene Ontology annotations of one organism
Evidence codes: EXP inferred from experiment

extracellular region (cellular component, GO:0005576)
- P0DW72 (Conopeptide X11.1): located in, EXP PMID:29360782

Organism: Conasprella ximenes
